Relations of Homo sapiens ZNF14 in curated interaction databases, through Pathway Commons

ZNF14 interacts with CUL3 (BioGRID) [PMID 35563538]; FAM50A (BioGRID) [PMID 35271311]; MARK3 (BioGRID) [PMID 35271311]; TNIP2 (BioGRID) [PMID 27609421]; TRIM28 (BioGRID) [PMID 33961781, 35271311]; VIRMA (BioGRID) [PMID 29507755].